Organism: Drosophila melanogaster
Source: Alliance of Genome Resources disease annotations
Evidence codes: IEA electronic annotation

Associated genes (1):
- Zir (Zizimin-related): implicated via orthology, IEA based on DOCK7 (Hsa)

Disease: developmental and epileptic encephalopathy 23
A developmental and epileptic encephalopathy characterized by onset in the first months of life of intractable seizures, severely impaired psychomotor development with poor or absent speech, cortical blindness, and dysmorphic facial features that has material basis in homozygous or compound heterozygous mutation in the DOCK7 gene on chromosome 1p31.
Identifier: DOID:0080415
Synonyms: DEE23; early infantile epileptic encephalopathy 23; early-onset epileptic encephalopathy-cortical blindness-intellectual disability-facial dysmorphism syndrome; EIEE23; epilepsy-cortical blindness-intellectual disability-facial dysmorphism syndrome
Parent terms: is a early infantile epileptic encephalopathy; is a autosomal recessive disease; is a developmental and epileptic encephalopathy
